GO term: trans-2-enoyl-CoA reductase (NADPH) activity
Species: Xenopus tropicalis
Database: Gene Ontology annotations
Description: Catalysis of the reaction: acyl-CoA + NADP+ = trans-2,3-dehydroacyl-CoA + NADPH + H+.
Identifier: GO:0019166
Parent terms: is a oxidoreductase activity, acting on the CH-CH group of donors, NAD or NADP as acceptor
Aspect: molecular function
Evidence codes: IEA electronic annotation

Genes annotated directly (1):
- pecr (peroxisomal trans-2-enoyl-CoA reductase): enables, IEA
